Relations of Homo sapiens PBK in curated interaction databases, through Pathway Commons

PBK interacts with ADAMTS5 (IntAct/BioGRID) [PMID 32707033]; ADNP (BioGRID) [PMID 35831314]; ADRM1 (BioGRID) [PMID 35831314]; AKR1A1 (BioGRID) [PMID 33961781]; ARAF (BIND/IntAct/BioGRID/HPRD) [PMID 12620389]; ARRDC1 (IntAct/BioGRID) [PMID 26186194, 28514442, 33961781]; ATF2 (BIND) [PMID 15546613]; BBS1 (BioGRID) [PMID 33961781]; C10orf88 (BioGRID) [PMID 33961781]; C9orf78 (BioGRID) [PMID 35241646]; CABP2 (BioGRID) [PMID 33961781]; CCNB1 (BioGRID/HPRD) [PMID 15541388, 17512944]; CCNF (BioGRID) [PMID 36114006]; CCT4 (BioGRID) [PMID 35831314]; CDK1 (IntAct/BioGRID/HPRD) [PMID 10779557, 15541388, 17512944]; CEP126 (IntAct/BioGRID/HPRD) [PMID 16169070]; CFTR (IntAct) [PMID 36012204]; CHFR (BioGRID) [PMID 24012691]; CHUK (BIND) [PMID 15808510]; CSNK2A2 (IntAct) [PMID 23455922]; CTNNB1 (BIND) [PMID 15592430]; DDB1 (BioGRID) [PMID 35831314]; DDIT4L (IntAct) [PMID 32296183]; DLG1 (BIND/IntAct/BioGRID/HPRD) [PMID 10779557, 15729360]; DNAJB6 (BioGRID) [PMID 33961781].
PBK interacts with DOK4 (IntAct/BioGRID) [PMID 26186194, 28514442, 33961781]; DYNC1H1 (BioGRID) [PMID 35831314]; DYNC1LI2 (BioGRID) [PMID 35831314]; E2F1 (BIND) [PMID 11799067, 12808131, 15706352]; E2F2 (BIND) [PMID 15706352]; E2F3 (BIND) [PMID 15706352]; E2F4 (BIND) [PMID 11799067, 15525513, 15706352, 15782160]; EEF1AKMT3 (BioGRID) [PMID 33961781]; EFTUD2 (BioGRID) [PMID 28515276]; EIF4B (BioGRID) [PMID 35831314]; EIF4G1 (BioGRID) [PMID 35831314]; ELOB (BioGRID) [PMID 35831314]; EN1 (BioGRID) [PMID 33961781]; EPB41L5 (BioGRID) [PMID 33961781]; ERBB2 (BIND) [PMID 15380516]; ERCC4 (BioGRID) [PMID 33961781]; ESR1 (BIND) [PMID 15808510]; FAM133A (BioGRID) [PMID 33961781]; FCGRT (BioGRID) [PMID 33961781]; FGB (IntAct/BioGRID) [PMID 28514442, 33961781]; FGFR1OP2 (BioGRID) [PMID 33961781]; FUBP1 (BIND) [PMID 15502847]; GEMIN5 (BioGRID) [PMID 35831314]; GGH (BioGRID) [PMID 33961781]; GNS (BioGRID) [PMID 35831314].
PBK interacts with GOLGA4 (BioGRID) [PMID 35831314]; GPRASP1 (BioGRID/HPRD) [PMID 16169070]; GPS2 (IntAct/BioGRID/HPRD) [PMID 16169070]; GRIPAP1 (BioGRID) [PMID 35831314]; GSPT1 (BioGRID) [PMID 35831314]; H2AX (BioGRID) [PMID 17145805]; H4C1 (BIND) [PMID 15765097]; H4C11 (BIND) [PMID 15765097]; H4C12 (BIND) [PMID 15765097]; H4C13 (BIND) [PMID 15765097]; H4C14 (BIND) [PMID 15765097]; H4C15 (BIND) [PMID 15765097]; H4C16 (BIND) [PMID 15765097]; H4C2 (BIND) [PMID 15765097]; H4C3 (BIND) [PMID 15765097]; H4C4 (BIND) [PMID 15765097]; H4C5 (BIND) [PMID 15765097]; H4C6 (BIND) [PMID 15765097]; H4C8 (BIND) [PMID 15765097]; H4C9 (BIND) [PMID 15765097]; HDAC1 (BIND) [PMID 15674334]; HDDC3 (BioGRID) [PMID 33961781]; HMGB1 (BioGRID) [PMID 35831314]; HNRNPF (BioGRID) [PMID 35831314]; HP (BioGRID) [PMID 33961781].
PBK interacts with HSPA5 (BioGRID) [PMID 35831314]; HSPA8 (BioGRID) [PMID 35831314]; HSPA9 (BioGRID) [PMID 35831314]; HSPH1 (BioGRID) [PMID 35831314]; IFI35 (BIND) [PMID 15380516]; IL1R2 (BioGRID) [PMID 33961781]; IPO5 (BioGRID) [PMID 35831314]; IQGAP1 (BioGRID) [PMID 35831314]; JAK2 (BioGRID) [PMID 33961781]; JUN (BIND) [PMID 15546613]; KAT8 (BioGRID) [PMID 35271311]; KCNK3 (IntAct) [PMID 36012204]; KIF2A (BioGRID) [PMID 35831314]; KIF5B (BioGRID) [PMID 35831314]; KLC1 (BioGRID) [PMID 35831314]; LARP1 (BioGRID) [PMID 35831314]; LGALS9 (IntAct/BioGRID) [PMID 26186194, 28514442, 33961781]; LGALS9B (IntAct/BioGRID) [PMID 26186194, 28514442, 33961781]; LNX1 (BioGRID) [PMID 22087225, 22889411]; LRRC47 (BioGRID) [PMID 22939629]; LRRK2 (IntAct) [PMID 31046837]; LUC7L2 (BioGRID) [PMID 35831314]; MAP4 (BioGRID) [PMID 35831314]; MBP (IntAct) [PMID 10779557]; MCM3 (BioGRID) [PMID 35831314].
PBK interacts with MCRS1 (IntAct/BioGRID) [PMID 32296183]; MRPL42 (BioGRID) [PMID 33961781]; MSL1 (IntAct/BioGRID) [PMID 26186194, 28514442, 33961781, 35271311]; MTPN (BioGRID) [PMID 33961781]; MYC (BIND) [PMID 15856024]; NCOA3 (BIND) [PMID 15808510]; NFATC2 (BIND) [PMID 15897878]; NSFL1C (BioGRID) [PMID 19900192]; NTNG1 (BioGRID) [PMID 33961781]; NXF1 (BioGRID) [PMID 22658674]; OGA (BioGRID) [PMID 35831314]; ORC2 (BIND) [PMID 15910003]; OSGEP (BioGRID) [PMID 33961781]; PGAP2 (BioGRID) [PMID 33961781]; POLR2A (BIND) [PMID 15808510, 15899964]; POLR3K (BioGRID) [PMID 33961781]; PPIA (BioGRID) [PMID 33961781]; PPIH (BioGRID) [PMID 35831314]; PPP1CA (BioGRID) [PMID 19900192, 35831314]; PPP1CB (BioGRID) [PMID 35831314]; PPP1R7 (BioGRID) [PMID 35831314]; PRC1 (BioGRID) [PMID 17512944]; PRKCD (BIND) [PMID 12805378]; PRKCI (BioGRID) [PMID 35831314]; PRKN (BioGRID) [PMID 35256949].
PBK interacts with PRPF40A (BioGRID) [PMID 35271311]; PSAP (BioGRID) [PMID 35831314]; PSMA1 (BioGRID) [PMID 35831314]; PSMD10 (BioGRID) [PMID 35831314]; PSMD11 (BioGRID) [PMID 35831314]; PSMD3 (BioGRID) [PMID 35831314]; PSMD6 (BioGRID) [PMID 35831314]; PTEN (BioGRID) [PMID 24012691]; PTOV1 (BioGRID) [PMID 34654719]; RAB8A (IntAct) [PMID 32227113]; RABGAP1 (BioGRID) [PMID 35831314]; RAF1 (BIND/IntAct/HPRD) [PMID 12620389]; RARA (BIND) [PMID 12805378]; RBL2 (BIND) [PMID 15525513]; RBM25 (BioGRID) [PMID 35271311]; RBMX (BioGRID) [PMID 35831314]; RECQL4 (BioGRID) [PMID 29229926]; REST (BIND) [PMID 15035981]; RHOBTB3 (IntAct/BioGRID) [PMID 28514442, 33961781]; RPN2 (BioGRID) [PMID 36168628]; RPS14 (BioGRID) [PMID 35831314]; SERBP1 (BioGRID) [PMID 33961781]; SLK (BioGRID) [PMID 35831314]; SMAD4 (BIND/HPRD) [PMID 15761153]; SMARCA4 (BIND) [PMID 15035981].
PBK interacts with SMARCC2 (BIND) [PMID 15035981]; SNRNP27 (IntAct/BioGRID) [PMID 28514442, 33961781]; SP1 (BIND) [PMID 15674334]; SPANXN4 (BioGRID) [PMID 33961781]; SRC (BioGRID) [PMID 27016416]; ST13 (BioGRID) [PMID 35831314]; STRN3 (IntAct/BioGRID) [PMID 24255178]; SUB1 (BioGRID) [PMID 35271311]; SWSAP1 (IntAct) [PMID 31665741]; SYT6 (BioGRID) [PMID 33961781]; TAF1 (BIND) [PMID 15899964]; TAFA3 (IntAct/BioGRID) [PMID 28514442, 33961781]; TCF7L2 (BIND) [PMID 16007074]; TERT (BioGRID) [PMID 23741361]; TGIF2LY (IntAct/BioGRID) [PMID 28514442, 33961781]; TGOLN2 (BioGRID) [PMID 35696571]; TIPARP (BioGRID) [PMID 35439318]; TMEM69 (BioGRID) [PMID 33961781]; TP53 (BIND/IntAct/BioGRID/HPRD) [PMID 14623878, 15607964, 15674334, 17482142, 20622899, 32237067]; TRIM16 (BioGRID) [PMID 35831314]; TRIM28 (BioGRID) [PMID 35831314]; TRIM33 (BioGRID) [PMID 35831314]; TRIM37 (IntAct/BioGRID/HPRD) [PMID 16189514, 32908313]; TRIM67 (BioGRID) [PMID 36215168]; TRMT2A (IntAct/BioGRID) [PMID 28514442, 33961781].
PBK interacts with USP5 (BioGRID) [PMID 22939629]; VCP (BioGRID) [PMID 19900192]; VIM (BioGRID) [PMID 35831314]; VIRMA (BioGRID) [PMID 35271311]; VOPP1 (IntAct) [PMID 16169070]; WDR44 (BioGRID) [PMID 35831314]; WDR5 (BioGRID) [PMID 35831314]; WIF1 (BioGRID) [PMID 33961781]; XRCC1 (BioGRID) [PMID 35271311]; XRCC5 (BIND) [PMID 15910003]; ZBTB17 (BIND) [PMID 15856024]; ZBTB2 (BioGRID) [PMID 33961781]; ZBTB26 (IntAct/BioGRID) [PMID 25416956, 31515488]; ZFP64 (IntAct/BioGRID) [PMID 25416956]; ZG16B (BioGRID) [PMID 33961781]; ZNF236 (BIND) [PMID 15897878]; ZNF414 (IntAct/BioGRID) [PMID 28514442, 33961781]; ZNF526 (IntAct/BioGRID) [PMID 32296183]; ZRANB1 (BioGRID) [PMID 35944360].